# IREB2

Organism: Homo sapiens
Source: miEAA, NPInter mature

microRNAs (156):
hsa-miR-548g-3p, hsa-miR-144-3p, hsa-miR-512-3p, hsa-miR-374b-3p, hsa-miR-199a-3p, hsa-miR-466, hsa-miR-1226-3p, hsa-miR-106a-3p, hsa-miR-491-3p, hsa-miR-545-3p, hsa-miR-2116-3p, hsa-miR-224-3p, hsa-miR-1281, hsa-miR-1284, hsa-miR-195-3p, hsa-miR-302a-3p, hsa-miR-135a-5p, hsa-miR-4310, hsa-miR-3065-3p, hsa-miR-548n, hsa-miR-935, hsa-miR-300, hsa-miR-3134, hsa-miR-7-2-3p, hsa-miR-381-3p,
hsa-miR-199b-3p, hsa-miR-23a-3p, hsa-miR-892c-3p, hsa-miR-499a-3p, hsa-miR-138-2-3p, hsa-miR-7-1-3p, hsa-miR-3129-5p, hsa-miR-624-3p, hsa-miR-656-3p, hsa-miR-32-3p, hsa-miR-593-3p, hsa-miR-1306-3p, hsa-miR-126-3p, hsa-miR-4279, hsa-miR-527, hsa-miR-200b-3p, hsa-miR-29c-3p, hsa-miR-649, hsa-miR-3119, hsa-miR-3166, hsa-miR-141-3p, hsa-miR-3126-3p, hsa-miR-29b-2-5p, hsa-miR-634, hsa-miR-548a-3p,
hsa-miR-23c, hsa-miR-185-3p, hsa-miR-1236-3p, hsa-miR-374a-3p, hsa-miR-578, hsa-miR-16-2-3p, hsa-miR-1248, hsa-miR-450b-3p, hsa-miR-615-3p, hsa-miR-4272, hsa-miR-4328, hsa-miR-802, hsa-miR-19b-1-5p, hsa-miR-338-3p, hsa-miR-4676-3p, hsa-miR-374c-5p, hsa-miR-1299, hsa-miR-18a-3p, hsa-miR-548o-3p, hsa-miR-1255b-5p, hsa-miR-522-3p, hsa-miR-340-3p, hsa-miR-506-3p, hsa-miR-4307, hsa-miR-1185-5p,
hsa-miR-421, hsa-miR-1323, hsa-miR-217-5p, hsa-miR-148a-3p, hsa-miR-589-3p, hsa-miR-519e-3p, hsa-miR-488-3p, hsa-miR-508-3p, hsa-miR-3171, hsa-miR-633, hsa-miR-377-3p, hsa-miR-18b-3p, hsa-miR-320d, hsa-miR-616-3p, hsa-miR-320c, hsa-miR-320a-3p, hsa-miR-1305, hsa-miR-323a-3p, hsa-miR-200c-3p, hsa-miR-505-3p, hsa-miR-335-3p, hsa-miR-1208, hsa-miR-1279, hsa-miR-135b-3p, hsa-miR-3163,
hsa-miR-3120-3p, hsa-miR-369-3p, hsa-miR-495-3p, hsa-miR-107, hsa-miR-620, hsa-miR-302c-3p, hsa-miR-551b-3p, hsa-miR-603, hsa-miR-1827, hsa-miR-154-3p, hsa-miR-4429, hsa-miR-320b, hsa-miR-664a-3p, hsa-miR-655-3p, hsa-miR-3149, hsa-miR-588, hsa-miR-23b-3p, hsa-miR-518a-3p, hsa-miR-452-3p, hsa-miR-130a-3p, hsa-miR-3159, hsa-miR-543, hsa-miR-584-5p, hsa-miR-590-3p, hsa-miR-323b-3p,
hsa-miR-129-5p, hsa-miR-3174, hsa-miR-607, hsa-miR-1298-5p, hsa-miR-4269, hsa-miR-577, hsa-miR-3161, hsa-miR-448, hsa-miR-200a-3p, hsa-miR-373-3p, hsa-miR-3185, hsa-miR-1255a, hsa-miR-3143, hsa-miR-570-3p, hsa-miR-29a-3p, hsa-miR-600, hsa-miR-548f-3p, hsa-miR-548c-3p, hsa-miR-498-5p, hsa-miR-19a-3p, hsa-miR-548e-3p, hsa-miR-103a-2-5p, hsa-miR-3121-3p, hsa-miR-490-3p, hsa-miR-5688,
hsa-miR-767-3p, hsa-miR-140-3p, hsa-miR-429, hsa-miR-548m, hsa-miR-515-3p, hsa-miR-1270
